# GOBP_HYDROCARBON_METABOLIC_PROCESS

Organism: Mus musculus
Source: MSigDB 2026.2.Mm, GO biological process

hydrocarbon metabolic process

Members (5):
Ephx1, Grin1, Cyp2f2, Bco2, Bco1

Exact source: GO:0120252
